Therapeutic Target Database, literature-reported target

Drugs by highest clinical status
Investigative: ISIS 3309

Function: After attaching to the cell surface, the virion enters the cell by endocytosis. Acidification of the endosome triggers M2 ion channel activity. The influx of protons into virion interior is believed to disrupt interactions between the viral ribonucleoprotein (RNP), matrix protein 1 (M1), and lipid bilayers, thereby freeing the viral genome from interaction with viral proteins and enabling RNA segments to migrate to the host cell nucleus, where influenza virus RNA transcription and replication occur. Also plays a role in viral proteins secretory pathway. Elevates the intravesicular pH of normally acidic compartments, such as trans-Golgi network, preventing newly formed hemagglutinin from premature switching to the fusion-active conformation. Forms a proton-selective ion channel that is necessary for the efficient release of the viral genome during virus entry.
Class: mRNA target
Synonyms: Proton channel protein M2 (mRNA); Matrix protein 2 (mRNA); M (mRNA)
Gene: Influenza M mRNA
Target: Influenza M messenger RNA (Influenza M mRNA)
